Pathway: long term depression
Species: Rattus norvegicus
Database: Rat Genome Database Pathway Ontology annotations
Description: Long term depression is a weakening of a synapse that lasts hours to days. It results from either strong synaptic stimulation (as in the cerebellum) or to weak synaptic stimulation (as in the hippocampus), and engages several cascades.
Identifier: PW:0000061
Parent terms: part of excitatory synaptic transmission pathway
Evidence codes: IEA electronic annotation; IMP mutant phenotype

Genes annotated directly (2):
- Grin2a (glutamate ionotropic receptor NMDA type subunit 2A): IMP PMID:16904707; IMP PMID:17655746
- Gsk3b (glycogen synthase kinase 3 beta): IMP PMID:17329210

Genes annotated directly: IEA from KEGG (67):
Grid2 Igf1r Gria1 Gnao1 Lyn Prkcb Hras Plcb3 Gnai2 Gucy1b1 Pla2g5 Pla2g2f Crhr1 Mapk1 Pla2g4f Braf Map2k2 Gna13 Igf1 Map2k1 Mapk3 Gnas Gnai1 Grm1 Cacna1a
Prkcg Prkca Gucy1b2 Itpr1 Nos1 Pla2g10 Pla2g12a Grm5 Prkg1 Plcb1 Plcb4 Ppp2r1a Ppp2cb Gria2 Pla2g2c Nras Raf1 Gucy1a2 Gucy1a1 Gna11 Itpr3 Pla2g2d Pla2g2a Pla2g1b Pla2g3
Ppp2ca Gnaz Ppp2r1b Pla2g4e Kras Pla2g12b Pla2g6 Gna12 Itpr2 Prkg2 Gnaq Gria3 Crh Pla2g4b Gnai3 Pla2g4a Plcb2
